Gene list: Human adenovirus 68 100 kDa hexon assembly-associated protein (gene: L4)
Species: Homo sapiens
Database: Enrichr library Virus-Host PPI P-HIPSTer 2020
Set type: human proteins that interact, or are predicted to interact, with a virus or viral protein
Resource: http://phipster.org/

Genes (150):
DAZ4, PABPC5, SRSF5, HNRNPDL, RBMX, ALYREF, HNRNPA3, CIRBP, BOLL, NMI, CPSF7, RBMY1B, RBM14, RBM11, RBM28, ATM, VCAM1, RBM27, SRSF9, CELF1, DND1, SRSF3, GSK3B, APP, BRCA1,
CSNK2A1, HNRNPH1, SFN, RBPMS2, HNRNPL, IGF2BP3, SRSF1, RBM39, U2AF2, CPSF6, PABPC1L2A, MAGOH, RBMS3, CDK2, RBM10, RBM8A, CSTF2T, HNRNPC, SCAF8, SRRT, RBM42, IFI35, BLK, SRSF6, SRSF10,
SRPK1, CELF6, TRNAU1AP, STAT1, EIF3G, TRIB3, RNPS1, PUF60, SNRPB2, MSN, PABPC4L, HNRNPA0, RBMS1, DAZ3, PPIL4, SRSF12, DAZ2, SRSF7, RCAN3, ESR1, GRSF1, HNRNPA2B1, EIF4A3, CD8A, ALKBH8,
TDRD10, HNRNPAB, NUDT21, HNRNPF, ARHGEF4, MATR3, EWSR1, RBMY1E, VCP, RBMXL3, YWHAZ, HNRNPA1, NUP35, SF3B6, NOL8, HNRNPM, RBM45, SFPQ, RBM25, TARS1, RBM18, SRC, PTBP1, RBM34, HNRNPH2,
CPEB2, SYNCRIP, RBMY1F, CELF5, HNRNPD, YWHAQ, PTBP2, YWHAG, PTBP3, RBM44, STAT3, RBM20, ELAVL1, FUS, RBM38, JAK1, PABPC1, SF3B4, RBM4, SREK1, RBMY1D, TRA2A, HNRNPR, PABPC3, YWHAH,
YY1, YWHAB, NONO, RBMY1A1, RALY, SLIRP, HTATSF1, MAGOHB, NCBP1, RBFOX2, LEMD3, SAFB, YWHAE, ELAVL4, GRB2, SRSF4, CPEB4, RBM19, RBM7, TRIM28, TP53, NIFK, CTNNB1, NUCLEOLIN, TAF15
